Compound: SESAMOL
Species: Homo sapiens
Database: Probes & Drugs

Targets (5):
- PPO1: biochemical pActivity 5.17
- PPO2: biochemical pActivity 5.17
- PPO3: biochemical pActivity 5.17
- PPO4: biochemical pActivity 5.17
- CYP3A4 (cytochrome P450 family 3 subfamily A member 4): biochemical pActivity 4.8
